positive regulation of type I interferon-mediated signaling pathway
Gallus gallus, Gene Ontology annotations

Any process that increases the rate, frequency or extent of a type I interferon-mediated signaling pathway.

Identifier: GO:0060340
Synonyms: positive regulation of type I interferon-mediated signalling pathway
Parent terms: is a positive regulation of cytokine-mediated signaling pathway; is a positive regulation of innate immune response; is a regulation of type I interferon-mediated signaling pathway
Regulates: positively regulates type I interferon-mediated signaling pathway
Aspect: biological process
Evidence codes: IEA electronic annotation; ISS sequence or structural similarity

Genes annotated directly (1):
- RNF5 (ring finger protein 5): involved in, ISS

Genes annotated directly: involved in, IEA (6):
- FADD (Fas associated via death domain)
- IKBKE (inhibitor of nuclear factor kappa B kinase subunit epsilon)
- NLRC5 (NLR family CARD domain containing 5)
- RBM47 (RNA binding motif protein 47)
- TMEM173 (transmembrane protein 173)
- UBE2K (ubiquitin conjugating enzyme E2 K)
